Epithelial cell, Liver
Mus musculus, CellMarker 2.0

Cell Ontology: CL:0000066
Papers: Portal Fibroblast with mesenchymal stem cell features form a reservoir of proliferative myoFibroblast in liver fibrosis. Hepatology (Baltimore, Md.) 2022 (PMID 35278227)
Tissue: Liver
Condition: normal

Marker genes (2):
- Krt19 (keratin 19): experiment (PMID 35278227)
- Krt8 (keratin 8): experiment (PMID 35278227)
